# integrin-mediated signaling pathway

Organism: Xenopus tropicalis
Source: Gene Ontology annotations
Aspect: biological process
Evidence codes: IBA biological aspect of ancestor; IEA electronic annotation; ISS sequence or structural similarity

The series of molecular signals initiated by an extracellular ligand binding to an integrin on the surface of a target cell, and ending with the regulation of a downstream cellular process, e.g. transcription.

Genes annotated directly (1):
- cul3 (cullin 3): acts upstream of or within, ISS

Genes annotated directly: acts upstream of or within, IEA (4):
fermt3 fermt1 fermt2 madcam1

Genes annotated directly: acts upstream of or within, IEA | involved in, IBA (4):
ilk pram1 fyb2 fyb1

Genes annotated directly: involved in, IBA (33):
- abl1 (ABL proto-oncogene 1, non-receptor tyrosine kinase)
- adam15 (ADAM metallopeptidase domain 15)
- fgr (FGR proto-oncogene, Src family tyrosine kinase)
- itga1 (integrin subunit alpha 1)
- itga10 (integrin subunit alpha 10)
- itga11 (integrin subunit alpha 11)
- itga2 (integrin subunit alpha 2)
- itga2b (integrin subunit alpha 2b)
- itga3 (integrin subunit alpha 3)
- itga4 (integrin subunit alpha 4)
- itga5 (integrin subunit alpha 5)
- itga6 (integrin subunit alpha 6)
- itga7 (integrin subunit alpha 7)
- itga8 (integrin subunit alpha 8)
- itga9 (integrin subunit alpha 9)
- itgad (integrin subunit alpha D)
- itgae (integrin subunit alpha E)
- itgal (integrin subunit alpha L)
- itgav (integrin subunit alpha V)
- itgb1 (integrin subunit beta 1)
- itgb2 (integrin subunit beta 2)
- itgb3 (integrin subunit beta 3)
- itgb4 (integrin subunit beta 4)
- itgb5 (integrin subunit beta 5)
- itgb6 (integrin subunit beta 6)
- itgb7 (integrin subunit beta 7)
- itgb8 (integrin subunit beta 8)
- itgbl1 (integrin subunit beta like 1)
- LOC101735096 (integrin alpha-D)
- LOC116407803 (integrin alpha-M-like)
- sema7a (semaphorin 7A (John Milton Hagen blood group))
- thy1 (Thy-1 cell surface antigen)
- zyx (zyxin)

Identifier: GO:0007229
Synonyms: integrin-mediated signalling pathway
Parent terms: is a cell surface receptor signaling pathway
